Disease: spinocerebellar ataxia 36
Species: Homo sapiens
Database: Alliance of Genome Resources disease annotations
Description: An autosomal dominant cerebellar ataxia that is characterized by progressive ataxia, dysarthria, hyperreflexia, sensiorineural hearing loss and muscle atrophy, has material basis in mutation in the NOP56 gene.
Identifier: DOID:0050983
Synonyms: SCA36; spinocerebellar ataxia type 36
Parent terms: is a autosomal dominant cerebellar ataxia
Evidence codes: IAGP association of genotype and phenotype

Associated genes (1):
- NOP56 (NOP56 ribonucleoprotein): implicated, IAGP
